Transcription factor: ZNF669 (zinc finger protein 669)
Species: Homo sapiens
Database: ChEA3 tissue library, endocrine glands
Content: genes co-expressed with the factor in samples of this tissue

Co-expressed genes (300):
AC063976.7 AP000936.1 AC107983.4 DBF4B RPL10AP1 FTH1P2 RP11-220D10.1 DBF4 KRTAP9-6 AC023491.2 FLJ42102 RSPH10B2 RP11-444E17.6 RSPH10B HMGN2P7 RP11-214O14.1 ETF1P2 SOCS5P4 RDH5 PMCHL2 CATSPERH SNX29P2 RP1-278E11.3 RP11-142L4.3 RP11-577N1.2
AC145141.1 AC138744.2 FGF4 RP5-972B16.2 HBZ RP11-748H22.1 SLC5A10 CTD-2576F9.1 AC068137.13 WNT7A RPL10P1 CTD-2179L22.1 RP11-25I15.1 R3HDM4 LY9 CES3 RPL7AP30 RPS4XP22 MTSS2 RPS26P11 CYP3A4 TUBB4AP1 GAPDHP58 RP5-827C21.1 B4GALT3
TMEM70 SLC47A2 FTH1P12 TFPT EPM2A MRPS14 RP5-864K19.6 CTC-454I21.3 EFCAB3 PA2G4P2 GAPDHP1 MYCBP RPL7AP8 HSP90AB7P PRLHR MTND6P22 RNASEH1 SAMTOR AC110926.4 NACA4P MYCBPAP RP11-74M13.4 TAFA5 UBBP1 RP11-557J10.3
IMMP1L AP1M1 AC018738.2 TMEM236 RP11-613M10.8 GTF2IP11 TPTE2P2 RPL23P11 PNKD RAB26 MDS2 MROH8 FRRS1 RPS20P22 GOT1 FAM186A RP11-644F5.10 ERCC1 CABYR ZNF100 ADIPOR1 SPINK1 FIS1 MTCO1P25 ELP6
ARHGAP4 DPY19L1P1 MAST1 AIRIM ASB9 LDLRAD3 GAPDHP70 MEI1 AB019441.29 ADAM29 CEACAM8 ZNF585A CTD-2245F17.3 MRPL30 ZNF470 RPL6P27 ARHGAP42P4 ZFP42 RP11-69H7.2 ZNF846 ASB11 NINJ2 PRR5 ARL6IP6 ABI1
FYB2 STK17A ZNF233 PIAS4 OGN CDKN2D ALPP XXBAC-BCX105G6.12 POM121L7P ZNF543 SMOX NR1H4 C2CD4A FAXC CDC34 RASSF9 SURF2 FGF5 ZFPL1 RP11-571F15.3 COQ5 TAL1 HMGN2P17 ZCCHC3 HES2
TMSB15B SYNJ2BP-COX16 RHPN2 ECSIT MFSD11 PNMA2 RP11-64C12.3 TDRD3 INHBE DYNLRB1 MRPL54 C9orf85 ALAS2 RP11-507M3.1 SRP9P1 NAIF1 ZNF99 GAPDHP65 RPS26P3 PDZK1IP1 MED17 RUNDC1 RPS19BP1 EEF1A1P6 C17orf75
TNFRSF9 TMEM205 RP11-438J1.1 STYX HOGA1 MYLK3 NUDCD2 NFKBID TDP2 FCAR EXOSC8 ATP5MF APC RPL10P15 SS18L1 NCAM1 HBD PRR23C GUSBP3 TYRO3 ZNF343 TSPAN31 ZNF708 LRRC37A5P KIF5C
NME1 TMEM78 RPL3P6 FBXL18 NAPA ARPIN CTB-167G5.6 NDUFA13 ACKR2 MAGI2 FAM78A MAGEB10 RP11-51O6.1 AC144530.1 HSPB9 ESCO1 RPL12P38 CTC-260F20.3 RPL3P2 NUDT1 CTSV ZNF841 RP3-486I3.4 OR7D2 CDPF1
FBLN7 FMC1 ZKSCAN5 CFAP300 ADPRS RNASE10 ZNF234 RIOK3 DELEC1 MEST HUNK HYKK SPG21 RPL7P47 GPN2 PNLIPRP1 INGX NIFKP4 ZNF286B ZNF596 S1PR2 EGFL8 KLHL30 CHRNA5 GUSBP2
STMND1 CA2 FAM133B GTPBP10 C9orf78 TLCD2 TMEM135 RFX4 FRG2 RNFT2 LRRC57 SLC35E4 MROH7-TTC4 POTEKP RP11-586D19.1 NANOG SLC7A14 EEF1A1P16 GSPT1 CRLF2 GALNT6 CHTF8 TTC9C CSMD2 DNAJC5B
IL5RA PRAM1 SMIM8 CNDP1 GTF2A2 KCNJ14 ODAD3 SOCS5 TENT5C NCBP3 TMC2 PSPN RP11-134K1.2 BNIP3L OMD ZNF615 GPR155 MED20 PIPOX TSPAN7 AC069542.1 AMDHD1 DNAAF1 HDIP1 CHST9
